Organism: Homo sapiens
Source: Harmonizome dataset Reactome Pathways 2024
Set type: pathway
Association: protein-pathway associations from curated pathways
Measurement: association by literature curation

Genes (105):
- COPS6 (COP9 signalosome subunit 6)
- AVPR2 (arginine vasopressin receptor 2)
- TOR1B (torsin family 1 member B)
- EGFR (epidermal growth factor receptor)
- CFTR (CF transmembrane conductance regulator)
- EPS15L1 (epidermal growth factor receptor pathway substrate 15 like 1)
- TACR1 (tachykinin receptor 1)
- EGF (epidermal growth factor)
- SGIP1 (SH3GL interacting endocytic adaptor 1)
- AGFG1 (ArfGAP with FG repeats 1)
- COPS2 (COP9 signalosome subunit 2)
- REPS1 (RALBP1 associated Eps domain containing 1)
- LDLR (low density lipoprotein receptor)
- ARRB2 (arrestin beta 2)
- GRK3 (G protein-coupled receptor kinase 3)
- CLTC (clathrin heavy chain)
- SH3GL2 (SH3 domain containing GRB2 like 2, endophilin A1)
- COPS3 (COP9 signalosome subunit 3)
- AP2S1 (adaptor related protein complex 2 subunit sigma 1)
- NECAP2 (NECAP endocytosis associated 2)
- EPGN (epithelial mitogen)
- SYT11 (synaptotagmin 11)
- SYT1 (synaptotagmin 1)
- TOR1A (torsin family 1 member A)
- EREG (epiregulin)
- BTC (betacellulin)
- FCHO1 (FCH and mu domain containing endocytic adaptor 1)
- WNT5A (Wnt family member 5A)
- DVL2 (dishevelled segment polarity protein 2)
- VAMP3 (vesicle associated membrane protein 3)
- COPS7B (COP9 signalosome subunit 7B)
- GRB2 (growth factor receptor bound protein 2)
- TF (transferrin)
- DAB2 (DAB adaptor protein 2)
- GRK2 (G protein-coupled receptor kinase 2)
- VAMP8 (vesicle associated membrane protein 8)
- LDLRAP1 (low density lipoprotein receptor adaptor protein 1)
- ADRB2 (adrenoceptor beta 2)
- AGTR1 (angiotensin II receptor type 1)
- AP2B1 (adaptor related protein complex 2 subunit beta 1)
- SLC2A8 (solute carrier family 2 member 8)
- ITSN2 (intersectin 2)
- AREG (amphiregulin)
- CHRM2 (cholinergic receptor muscarinic 2)
- AP2A2 (adaptor related protein complex 2 subunit alpha 2)
- UBQLN2 (ubiquilin 2)
- SLC18A3 (solute carrier family 18 member A3)
- SYT2 (synaptotagmin 2)
- EPN1 (epsin 1)
- SYT8 (synaptotagmin 8)
- COPS4 (COP9 signalosome subunit 4)
- NECAP1 (NECAP endocytosis associated 1)
- LRP2 (LDL receptor related protein 2)
- AAK1 (AP2 associated kinase 1)
- CLTA (clathrin light chain A)
- SH3GL3 (SH3 domain containing GRB2 like 3, endophilin A3)
- STON2 (stonin 2)
- IGF2R (insulin like growth factor 2 receptor)
- SCARB2 (scavenger receptor class B member 2)
- COPS7A (COP9 signalosome subunit 7A)
- IL7R (interleukin 7 receptor)
- SH3GL1 (SH3 domain containing GRB2 like 1, endophilin A2)
- COPS5 (COP9 signalosome subunit 5)
- APOB (apolipoprotein B)
- GPS1 (G protein pathway suppressor 1)
- UBB (ubiquitin B)
- CD4 (CD4 molecule)
- M6PR (mannose-6-phosphate receptor, cation dependent)
- CBL (Cbl proto-oncogene)
- EPS15 (epidermal growth factor receptor pathway substrate 15)
- SYT9 (synaptotagmin 9)
- CD3D (CD3 delta subunit of T-cell receptor complex)
- AVP (arginine vasopressin)
- CLTB (clathrin light chain B)
- TGOLN2 (trans-golgi network protein 2)
- ARRB1 (arrestin beta 1)
- PICALM (phosphatidylinositol binding clathrin assembly protein)
- VAMP2 (vesicle associated membrane protein 2)
- TFRC (transferrin receptor)
- FCHO2 (FCH and mu domain containing endocytic adaptor 2)
- TGFA (transforming growth factor alpha)
- UBQLN1 (ubiquilin 1)
- HGS (hepatocyte growth factor-regulated tyrosine kinase substrate)
- CD3G (CD3 gamma subunit of T-cell receptor complex)
- VAMP4 (vesicle associated membrane protein 4)
- STAM2 (signal transducing adaptor molecule 2)
- UBA52 (ubiquitin A-52 residue ribosomal protein fusion product 1)
- STAM (signal transducing adaptor molecule)
- ITSN1 (intersectin 1)
- UBC (ubiquitin C)
- SNAP91 (synaptosome associated protein 91)
- RPS27A (ribosomal protein S27a)
- AP2M1 (adaptor related protein complex 2 subunit mu 1)
- STON1 (stonin 1)
- CLTCL1 (clathrin heavy chain like 1)
- EPN2 (epsin 2)
- SH3KBP1 (SH3 domain containing kinase binding protein 1)
- AP2A1 (adaptor related protein complex 2 subunit alpha 1)
- VAMP7 (vesicle associated membrane protein 7)
- NEDD8 (NEDD8 ubiquitin like modifier)
- KIAA0319 (KIAA0319)
- FZD4 (frizzled class receptor 4)
- REPS2 (RALBP1 associated Eps domain containing 2)
- HBEGF (heparin binding EGF like growth factor)
- COPS8 (COP9 signalosome subunit 8)

Gene list: Cargo recognition for clathrin-mediated endocytosis
Link: https://reactome.org/PathwayBrowser/#/R-HSA-8856825
